Disease: autosomal dominant nonsyndromic deafness 22
Species: Rattus norvegicus
Database: Alliance of Genome Resources disease annotations
Description: An autosomal dominant nonsyndromic deafness that is characterized by postlingual onset with high frequency progressive hearing loss and has material basis in mutation in the MYO6 gene on chromosome 6q14.
Identifier: DOID:0110552
Synonyms: autosomal dominant deafness 22; AUTOSOMAL DOMINANT NONSYNDROMIC HEARING LOSS 22; deafness, autosomal dominant nonsyndromic sensorineural 22; DFNA 22; DFNA22
Parent terms: is a autosomal dominant nonsyndromic deafness; is a familial hypertrophic cardiomyopathy
Evidence codes: IEA electronic annotation

Associated genes (1):
- Myo6 (myosin VI): implicated via orthology, IEA based on MYO6 (Hsa), Myo6 (Mmu)
